# carbohydrate transport

Organism: Schizosaccharomyces pombe
Source: Gene Ontology annotations
Aspect: biological process
Evidence codes: IBA biological aspect of ancestor

The directed movement of carbohydrate into, out of or within a cell, or between cells, by means of some agent such as a transporter or pore. Carbohydrates are a group of organic compounds based of the general formula Cx(H2O)y.

Genes annotated directly: involved in, IBA (7):
- ght1 (plasma membrane high-affinity glucose:proton symporter Ght1)
- ght2 (plasma membrane glucose/fructose:proton symporter Ght2)
- ght3 (plasma membrane gluconate:proton symporter Ght3)
- ght4 (hexose transporter Ght4)
- ght5 (plasma membrane high-affinity glucose/fructose:proton symporter Ght5)
- ght6 (plasma membrane glucose/fructose:proton symporter Ght6)
- ght8 (hexose transporter Ght8)

Further genes annotated to more specific terms (1):
- sut1 (plasma membrane sucrose/maltose:proton symporter Sut1)

Identifier: GO:0008643
Parent terms: is a transport
Child terms with annotated genes: oligosaccharide transport (1); carbohydrate transmembrane transport (8)
